sodium ion transmembrane transporter activity (GO:0015081)
Caenorhabditis elegans, WormEnrichr library Coexpression Predicted GO Molecular Function 2018

Set type: genes predicted for the term from their co-expression with genes already linked to it

Genes (114):
tat-2, mgl-2, tax-6, dlk-1, F54D1.6, klp-4, pcp-1, eps-8, vha-6, Y47G6A.5, lin-18, kcc-1, Y32F6A.4, fshr-1, csq-1, camt-1, aat-5, prdh-1, inx-16, vha-5, egl-44, abts-3, mct-4, nhx-8, pgp-3,
sma-5, C14H10.3, mct-3, sma-10, pcp-3, itr-1, bcat-1, slo-2, bar-1, trak-1, abt-2, tom-1, hif-1, mca-3, unc-43, unc-9, lin-14, K02F3.2, egl-19, mrp-1, cpz-2, dhcr-24, C18B2.5, ipgm-1, gon-1,
saeg-1, F56F10.1, zipt-2.1, pept-3, nkb-3, unc-49, F21D12.3, egl-15, cpna-1, daf-12, azin-1, haf-9, nhl-1, nkb-1, unc-36, cest-26, haf-4, F22E12.1, kcc-2, R07E3.1, hda-4, unc-13, ctsa-2, vha-16, tps-1,
pgp-10, AC3.5, ace-2, pitp-1, plc-1, glt-1, pde-6, tdo-2, got-1.2, unc-82, kvs-5, ctsa-3.1, gcp-2.1, Y32F6B.1, pde-4, pept-1, Y70G10A.3, fut-1, fut-8, twk-8, eat-6, zyx-1, vha-11, nep-2, gbb-1,
dapk-1, soc-2, unc-53, B0303.11, C38H2.2, dnbp-1, ketn-1, Y92H12A.2, tpa-1, kin-2, lev-11, mca-2, mbl-1, kin-29
